Disease: hair follicle neoplasm
Species: Mus musculus
Database: Alliance of Genome Resources disease annotations
Description: An uncontrolled autonomous cell-proliferation originating in a hair follicle. (HPO)
Identifier: DOID:5375
Synonyms: hair matrix neoplasm; hair matrix tumour
Parent terms: is a skin benign neoplasm
Child terms with annotated genes: pilomatrixoma (1)
Evidence codes: IEA electronic annotation

Associated genes (1):
- Hras (Hras proto-oncogene, GTPase): implicated via orthology, IEA based on HRAS (Hsa)

Further genes annotated to more specific terms (1):
- Ctnnb1 (catenin beta 1)
